Gene set: poag
Species: Homo sapiens
Database: Harmonizome dataset GeneRIF Biological Term Annotations
Set type: biological term
Association: gene-biological term associations from literature-supported statements describing functions of genes
Measurement: association by literature curation

Genes (60):
ABCA1, ACE, ADAMTS10, AFAP1, APOE, ATOH7, CAT, CAV1, CAV2, CD2, CDKN1A, CDKN2B, CDKN2B-AS1, CNTN4, CNTNAP4, COL15A1, COL18A1, CYP1B1, CYP39A1, CYP46A1, EFEMP1, ELOVL5, ERCC2, GALC, GLC1C,
GMDS, GSTM1, GSTT1, HSPA4, IL1B, IL1RN, IL6, LOXL1, LTBP2, MBL2, MMP1, MMP2, MMP9, MTHFR, MYOC, NOS3, NTM, OPA1, OPTN, PEX5, PPIF, RFTN1, SIX6, SOD2, TBK1,
TGFB1, TIMP1, TLR4, TMCO1, TNF, TP53, VAMP5, VAMP8, WDR36, XRCC1
